Organism: Homo sapiens
Source: ChEA3 tissue library, adipose
Content: genes co-expressed with the factor in samples of this tissue

Co-expressed genes (300):
TMEM39B, DCTN2, BUD31, MAGOH, USP39, PPIB, GMDS, UBE2M, SAE1, SNRPD2, TFPT, TRAIP, RHOC, SELENOS, PDRG1, BCL2L12, CAPZB, LAMTOR2, SSRP1, LRRC23, THOC6, PRCC, PPP4C, NSMCE1, GORASP2,
PBDC1, REEP4, C11orf68, PSMC3IP, RTN2, MPP2, POC1A, SPAG7, AP2M1, DCPS, COPS6, GTF2F1, GNB2, TOP1MT, GET3, PRMT1, PSMB2, TRAPPC1, ACOT7, ZMAT2, SHLD1, PRKCSH, UBE2F, PSME1, S100A6,
LENG1, PSRC1, CDKN3, INTS14, PES1, TOE1, MANBAL, SAAL1, GTF3C6, NUBP1, SUGP1, MCM6, FAM50A, HSF2BP, PAFAH1B3, ETV7, ATOX1, RPS16, DHRS13, ZNF622, CHCHD6, TMEM54, EXOSC5, MRPL17, PMM1,
TMEM51, MAPKAPK2, STRA13, ERAL1, TSPAN17, COASY, CTNNBL1, LRRC56, PYCR2, TMEM219, LSM14B, SMAGP, PCGF2, DYRK4, WASHC3, PRPF4, FHL3, TBC1D22B, NAE1, VASP, UBE2L6, IFT46, PKIG, PIH1D1, CCDC102A,
CETN3, MPHOSPH6, SDF2L1, NAALADL1, SNRPC, HYLS1, NTMT1, CAP1, MTCL3, SZRD1, KCTD5, MEN1, CCDC61, HTRA2, OIP5, STOML2, HCFC1R1, PAF1, ZBTB49, PGLS, RPL28, PDAP1, RFXANK, EBNA1BP2, LIPT2,
KHK, HTATIP2, EIF1, CSTF2, ARHGEF19, LIN9, UROD, NT5M, GALK1, SYS1-DBNDD2, DDX47, GSTP1, CLTB, PMF1-BGLAP, ANP32B, HDAC1, NECTIN2, AATF, PLEKHA4, KHDRBS1, PCSK4, KRABD1, CDC7, STX4, CCDC124,
ELL3, PFN1, OTUD5, NOC4L, TCEA2, BCCIP, UBE2Q1, ATXN10, PRPF19, ADPRS, ZNF576, DDX41, HAUS8, PRDX5, LHPP, RNF167, DCTPP1, HSPBP1, TSKS, MYL6, NAT9, ATP6V0C, BANF1, PARD6A, TMEM59,
KEAP1, SPMIP6, INTS9, SNRPD3, CCNP, AC074141.1, SNRPB, NCAPH2, RIBC1, CFL1, LSM2, SMARCB1, ZDHHC1, CATSPER3, KIF22, LYPD3, TMED9, SNX17, CCNE2, ARMC7, USP11, DDRGK1, MAT2B, SNRPF, C8orf58,
PPP1R8, VAV2, PSMB7, RPL8, SPAG4, WRAP53, ZNF222, S100A2, CDC45, IL34, SGTA, TMEM147, PEX11G, ZNRD2, ZNF513, U2AF2, C8G, SNU13, PRRG2, EIF6, ART5, TOR2A, RABAC1, CREB3, SUMO3,
MSANTD3-TMEFF1, FUBP3, CHID1, PPP1R7, P2RY2, PSME3, FKBP1B, KIF3C, YKT6, SF3B2, PTTG1IP, TEX264, BATF, TPRKB, COX7A2, ERH, NTHL1, DAP, CDCA7, HPRT1, TRAPPC2L, PTOV1, SCYL1, TLE6, ZFPM1,
PSMC3, RNPEP, GABRD, SSR2, ARFIP2, PQBP1, SLC35D2, HMBS, PKP3, YJU2, CCDC47, UBLCP1, FUZ, ABTB2, CHMP4B, ALKBH3, KATNB1, TNNT3, CTF1, PCGF1, RANGAP1, ARL3, NFKBIB, GAL3ST1, UBE2Z,
ARPC4-TTLL3, EFNA3, UXT, STYXL1, ARPC5L, DBN1, MANF, PFDN6, GFRA3, MCM3, NYAP1, NAP1L4, TRIM28, BEX1, DBNDD2, ARF5, DRP2, CUEDC2, RAD23A, CHURC1-FNTB, SF3B4, SH2D2A, AC002310.11, KLHL17, DDOST

Transcription factor: DNTTIP1 (deoxynucleotidyltransferase terminal interacting protein 1)
